negative regulation of innate immune response
Mus musculus, miEAA, miRPathDB GO Biological process mature

microRNAs (6):
mmu-miR-148a-3p mmu-miR-148b-3p mmu-miR-152-3p mmu-miR-1960 mmu-miR-378a-3p mmu-miR-509-5p
